Organism: Homo sapiens
Source: Harmonizome dataset HMDB Metabolites of Enzymes
Set type: metabolite
Association: protein-metabolite associations by manual literature curation
Measurement: association by literature curation

Genes (8):
- MOGAT2 (monoacylglycerol O-acyltransferase 2)
- MGLL (monoglyceride lipase)
- MOGAT3 (monoacylglycerol O-acyltransferase 3)
- LIPE (lipase E, hormone sensitive type)
- ACP6 (acid phosphatase 6, lysophosphatidic)
- MOGAT1 (monoacylglycerol O-acyltransferase 1)
- AGK (acylglycerol kinase)
- ENPP6 (ectonucleotide pyrophosphatase/phosphodiesterase 6)

Gene list: MG(20:3(8Z,11Z,14Z)/0:0/0:0)
Link: http://www.hmdb.ca/metabolites/HMDB11577
